Organism: Mus musculus
Source: Enrichr library miRTarBase 2017
Set type: experimentally supported targets of a microRNA
Resource: http://mirtarbase.mbc.nctu.edu.tw/

Genes (41):
Armc2 C2ORF80 C9ORF40 Ccsap Cenpl Chrna2 Cpa6 Cxcl12 Ddhd1 Fam161b Fosb Gucd1 Hdac4 Ifit2 Il18r1 Kcnk2 Ly6g6d Matcap1 Mllt11 Ostm1 Padi2 Pla2r1 Plekha2 Ppp3cb Rad50
Rbbp6 Rufy2 Sbk1 Slc1a7 Slc25a16 Smad3 Sorcs1 Srr Tgfbr1 Thap1 Tmem69 Tor1aip2 Vldlr Wnt11 Xpo7 Zfand1

Gene list: mmu-miR-140-5p
